Phenotype: increased mating efficiency
Species: Schizosaccharomyces pombe
Database: PomBase single-locus phenotype annotations
Description: A biological process phenotype in which the observed mating efficiency, as determined by counting zygotes, asci, and sometimes spores, is higher than normal.
Identifier: FYPO:0001043
Parent terms: is a cell population phenotype; is a abnormal phenotype
Child terms with annotated genes: increased mating efficency during nitrogen stress (1); increased mating effciency during nitrogen starvation (1)

Genes whose perturbation gives this phenotype (52):
- mak2 (phosphorelay sensor kinase Mak2): mak2delta (deletion, microscopy) PMID:12596864
- rpt2 (proteasome regulatory particle base subunit RPT2): mts2-1 (unknown, Not assayed or wild type, microscopy) PMID:24741065
- ngg1 (SAGA complex subunit Ngg1/Ada3): ngg1delta (deletion, Other) PMID:19056896
- msa1 (RNA-binding protein Msa1): msa1-DM3 (partial_amino_acid_deletion, Not assayed or wild type, cell growth assay) PMID:15166138; msa1delta (deletion, cell growth assay) PMID:15166138; msa1-DM2 (partial_amino_acid_deletion, Not assayed or wild type, cell growth assay) PMID:15166138
- mse1 (glutamyl--tRNA (Glu) ligase Mse1): mse1+ (wild_type, Overexpression, cell growth assay) PMID:19502729
- nrd1 (RNA-binding protein Nrd1): nrd1delta (deletion, microscopy) PMID:9671458
- ecl1 (extender of chronological lifespan protein Ecl1): ecl1+ (wild_type, Overexpression, cell growth assay) PMID:22212525
- cpc2 (40S ribosomal protein RACK1): cpc2+ (wild_type, Overexpression, Other) PMID:23843946
- ecl3 (protein Ecl3): ecl3+ (wild_type, Overexpression, cell growth assay) PMID:22212525
- git1 (C2 domain protein Git1): git1delta (deletion, cell growth assay) PMID:16489217
- pab1 (serine/threonine protein phosphatase PP2A regulatory subunit B-55 Pab1): pab1delta (deletion, Other) PMID:32361273; pab1delta (deletion, microscopy) PMID:28041796; pab1delta (deletion, transcript expression level) PMID:29079657; 1 more
- isp6 (vacuolar serine protease Isp6): isp6+ (wild_type, Overexpression, cell growth assay) PMID:16550352
- rst2 (DNA-binding transcription factor, glucose starvation sensing, Rst2): rst2+ (wild_type, Overexpression, Other) PMID:10982411
- mei2 (RNA-binding protein Mei2): mei2+ (wild_type, Overexpression, microscopy) PMID:24741065; mei2-8A (amino_acid_mutation, Not assayed or wild type, microscopy) PMID:24741065
- srk1 (MAPK-activated protein kinase Srk1): srk1delta (deletion, cell growth assay) PMID:12589433
- byr2 (MAP kinase kinase kinase Byr2): byr2-deltaN(1-339) (partial_amino_acid_deletion, Overexpression, cell growth assay) PMID:15713656; byr2+ (wild_type, Overexpression, cell growth assay) PMID:15713656
- tor2 (TORC1 serine/threonine protein kinase Tor2): tor2-51 (unknown, Not assayed or wild type, microscopy) PMID:31641022; tor2-51 (unknown, Not assayed or wild type, microscopy) PMID:17046992; tor2-51 (unknown, Not assayed or wild type, cell growth assay) PMID:20634885; 5 more
- gtr1 (Gtr1/RagA G protein Gtr1): gtr1delta (deletion, microscopy) PMID:31641022
- gcn5 (SAGA complex histone acetyltransferase catalytic subunit Gcn5): gcn5delta (deletion, microscopy) PMID:19056896; gcn5delta (deletion, quantitative PCR) PMID:19056896; gcn5delta (deletion, Other) PMID:19056896; 2 more
- mak1 (phosphorelay sensor kinase Mak1): mak1delta (deletion, cell growth assay) PMID:12596864
- git5 (G protein beta subunit Git5): git5delta (deletion, microscopy) PMID:11238401; git5delta (deletion, microscopy) PMID:10747045; git5delta (deletion, cell growth assay) PMID:8804400; 1 more
- cyr1 (adenylate cyclase): cyr1-RAD (partial_amino_acid_deletion, Overexpression, microscopy) PMID:15925945; cyr1delta (deletion, microscopy) PMID:11238401; cyr1delta (deletion, microscopy) PMID:1863602; 5 more
- git11 (heterotrimeric G protein gamma subunit Git11): git11delta (deletion, microscopy) PMID:11238401
- git7 (co-chaperone Git7): git7-GFP (fusion_or_chimera, Not assayed or wild type, cell growth assay) PMID:12456004
- cgs1 (cAMP-dependent protein kinase regulatory subunit Cgs1): cgs1+ (wild_type, Overexpression, Other) PMID:10982411
- pka1 (cAMP-dependent protein kinase catalytic subunit Pka1): pka1delta (deletion, microscopy) PMID:31641022; pka1delta (deletion, cell growth assay) PMID:15166138; pka1delta (deletion, cell growth assay) PMID:8144551; 2 more
- clp1 (Cdc14 family protein phosphatase Clp1): clp1delta (deletion, Other) PMID:32361273
- ecl2 (protein Ecl2): ecl2+ (wild_type, Overexpression, cell growth assay) PMID:22212525
- ado1 (adenosine kinase): ado1delta (deletion, cell growth assay) PMID:12827445
- plb1 (lysophospholipase 1): plb1-98 (amino_acid_mutation, Not assayed or wild type, microscopy) PMID:38424265; plb1delta (deletion, microscopy) PMID:12715160; plb1delta (deletion, microscopy) PMID:38424265
- ada2 (SAGA complex subunit Ada2): ada2delta (deletion, Other) PMID:19056896
- rad25 (14-3-3 protein Rad25): rad25delta (deletion, microscopy) PMID:37788281
- hsp90 (Hsp90 chaperone): git10-201 (amino_acid_mutation, Not assayed or wild type, microscopy) PMID:18430926
- git3 (G-protein-coupled receptor Git3): git3delta (deletion, microscopy) PMID:11014802
- tnr3 (thiamine diphosphokinase Tnr3/ Nudix hydrolase fusion protein): tnr3-10 (unknown, cell growth assay) PMID:7499352; tnr3-5 (unknown, cell growth assay) PMID:7499352
- rad24 (14-3-3 protein Rad24): rad24delta (deletion, microscopy) PMID:10788621; rad24delta (deletion, cell growth assay) PMID:15166138
- pac2 (cAMP-independent regulatory protein Pac2): pac2delta (deletion, microscopy) PMID:8536311; pac2delta (deletion, microscopy) PMID:9447985
- mak3 (phosphorelay sensor kinase Mak3): mak3delta (deletion, cell growth assay) PMID:12596864
- gus1 (glutamate-tRNA ligase): gus1+ (wild_type, Overexpression, cell growth assay) PMID:19502729
- obr1 (NAD(P)H dehydrogenase (quinone)): obr1delta (deletion, Other) PMID:12511578
- caa1 (aspartate aminotransferase): caa1delta (deletion, microscopy) PMID:31641022
- ppa2 (serine/threonine protein phosphatase PP2A catalytic subunit Ppa2): ppa2delta (deletion, transcript expression level) PMID:29079657
- cgs2 (dual-specifity cAMP/cGMP phosphodiesterase Cgs2): cgs2+ (wild_type, Overexpression, cell growth assay) PMID:1318497
- prr1 (stress-responsive DNA-binding transcription factor Prr1): prr1-D418N (amino_acid_mutation, Not assayed or wild type, microscopy) PMID:12723602
- gpa2 (heterotrimeric G protein alpha-2 subunit Gpa2): gpa2delta (deletion, cell growth assay) PMID:1340462; gpa2delta (deletion, microscopy) PMID:11238401; gpa2delta (deletion, microscopy) PMID:10747045; 1 more
- taf12 (SAGA complex/transcription factor TFIID complex subunit A Taf12): taf12-5A (amino_acid_mutation, Not assayed or wild type, transcript expression level) PMID:29079657; taf12-5A (amino_acid_mutation, Not assayed or wild type, microscopy) PMID:29079657
- ste11 (DNA-binding transcription factor Ste11): ste11-T305D,T317D (amino_acid_mutation, Not assayed or wild type, microscopy) PMID:15713656; ste11-T173A,S218A,T305D,T317D (amino_acid_mutation, Not assayed or wild type, microscopy) PMID:15713656; ste11-T173A,S218A (amino_acid_mutation, Not assayed or wild type, microscopy) PMID:15713656; 2 more
- puc1 (G1 cyclin Puc1): puc1delta (deletion, microscopy) PMID:8006074; puc1delta (deletion, microscopy) PMID:29084823
- gaf1 (DNA-binding transcription factor, nutrient sensing, zf-GATA-type Gaf1): gaf1delta (deletion, microscopy) PMID:22900017
- fhl1 (DNA-binding forkhead transcription factor for ribosomal proteins Fhl1): fhl1delta (deletion, microscopy) PMID:27165118
- sck1 (serine/threonine protein kinase S6K family Sck1): sck1delta (deletion, microscopy) PMID:9560431
- ncs1 (calcium-binding protein): ncs1-3EQ (amino_acid_mutation, Overexpression, cell growth assay) PMID:14722091; ncs1delta (deletion, cell growth assay) PMID:14722091

Further genes annotated to more specific terms (1):
SPOM_SPNCRNA.1669
